Organism: Sus scrofa
Source: Gene Ontology annotations
Aspect: biological process
Evidence codes: IEA electronic annotation; ISS sequence or structural similarity

Genes annotated directly (1):
- SRD5A2 (steroid 5 alpha-reductase 2): involved in, ISS; IEA

GO term: testosterone biosynthetic process
The chemical reactions and pathways resulting in the formation of testosterone, an androgen having 17beta-hydroxy and 3-oxo groups, together with unsaturation at C-4 C-5.
Identifier: GO:0061370
Parent terms: is a steroid biosynthetic process; is a ketone biosynthetic process; is a olefinic compound biosynthetic process
